Zic1 (zinc finger protein of the cerebellum 1)
Mus musculus, TFLink, small-scale evidence

Targets (2):
- Atoh1 (atonal bHLH transcription factor 1): inferred by curator [TRRUST]; PMID 12642498, 29087512
- Abhd14a (abhydrolase domain containing 14A): inferred by curator [TRRUST]; PMID 14667578, 29087512
